neural crest cell development (GO:0014032)
Mus musculus, miEAA, GO Annotations indirect mature

microRNAs (64):
mmu-let-7b-5p, mmu-miR-105, mmu-miR-1195, mmu-miR-122-5p, mmu-miR-124-3p, mmu-miR-124-5p, mmu-miR-129-5p, mmu-miR-134-5p, mmu-miR-136-5p, mmu-miR-145a-5p, mmu-miR-155-5p, mmu-miR-15a-5p, mmu-miR-17-5p, mmu-miR-1892, mmu-miR-1933-3p, mmu-miR-1a-3p, mmu-miR-200b-3p, mmu-miR-200c-3p, mmu-miR-202-3p, mmu-miR-202-5p, mmu-miR-204-5p, mmu-miR-26a-5p, mmu-miR-27a-3p, mmu-miR-27b-3p, mmu-miR-297b-3p,
mmu-miR-3065-5p, mmu-miR-3074-2-3p, mmu-miR-3089-5p, mmu-miR-324-3p, mmu-miR-335-3p, mmu-miR-340-5p, mmu-miR-343, mmu-miR-344d-3p, mmu-miR-344e-3p, mmu-miR-3473c, mmu-miR-3572-3p, mmu-miR-363-3p, mmu-miR-378a-3p, mmu-miR-410-3p, mmu-miR-429-3p, mmu-miR-431-5p, mmu-miR-466a-3p, mmu-miR-466d-3p, mmu-miR-466d-5p, mmu-miR-466e-3p, mmu-miR-466i-5p, mmu-miR-466k, mmu-miR-466l-5p, mmu-miR-466n-3p, mmu-miR-467f,
mmu-miR-467g, mmu-miR-501-5p, mmu-miR-503-5p, mmu-miR-5120, mmu-miR-582-5p, mmu-miR-653-5p, mmu-miR-669b-5p, mmu-miR-669e-5p, mmu-miR-669m-3p, mmu-miR-673-5p, mmu-miR-677-5p, mmu-miR-686, mmu-miR-706, mmu-miR-712-5p
